Organism: Homo sapiens
Source: Harmonizome dataset COMPARTMENTS Text-mining Protein Localization Evidence Scores
Set type: cellular component
Association: protein-cellular component associations from automated text-mining of biomedical literature
Measurement: association by text-mining

Genes (190):
CHD4, MTA1, MTA2, MTA3, HDAC1, ZFPM1, RBBP4, HDAC2, CHD3, GATAD2B, HDAC9, GATAD2A, SIN3A, CDK2AP1, MBD3L1, RCOR1, MBD3, BCL11B, HIC1, MBD3L2, SALL1, SETDB1, KDM1A, PCCA, SMARCA4,
ZNF521, ZFHX4, SMARCA2, EBF1, RBBP7, ZGPAT, ZNF827, H3-7, H3-3A, H3-3B, PHF6, ZFPM2, PIMREG, GFI1B, NCOR1, FOXK1, MBD2, NANOG, BCOR, PIAS1, TRIM27, GIGYF2, CCL14, CARM1, KLF1,
FOXP4, HDAC3, NAB2, PRMT5, FOXK2, FOXP1, PIAS2, ACTL6A, E2F7, TBX18, EOMES, MYB, APPL1, EGLN2, TBX20, DNAH8, ESR1, ATOH1, L3MBTL2, LAMTOR2, SALL4, NPRL3, PIAS3, TRIM28, LECT2,
NAB1, PPP2R1A, RNF168, MECP2, PRMT7, ZNF217, LMO2, TRIM24, ZNF423, EGR2, SAE1, TP53, ARID1A, PHF21A, EGR1, SUV39H1, PHF19, RPL26L1, ELF5, TET1, KDM3A, RNF8, SMARCA1, MECOM, TAL1,
MYCBP, KLF10, GBX2, KMT5B, CTBP1, SETD1B, CDX2, SMARCA5, BCL6, WDR77, ZBTB7A, SAP18, DCAF1, KDM5B, CITED1, SIN3B, HNMT, H4C15, H4C14, H4C5, H4C3, H4C8, H4C9, H4C2, H4C11,
H4C12, H4C4, H4C6, H4C1, H4C13, H4C16, HDAC5, RUVBL1, SAP30, ZNF222, CDKN1C, KDM5A, MCRS1, CIDEB, IKZF1, HBG2, RPL26, TRIM10, ARID1B, TAF1L, TRIM26, AKR1C4, PAX5, ATRX, TRIM15,
CBFA2T3, MAF, CDKN1A, CDH3, BAZ2A, TTF1, GATA2, EZH2, DNMT1, UBA2, HARS1, SETD1A, CDH1, HDAC4, FOXH1, SIX2, RAD21, BCL11A, LDB1, MAT2A, RNF2, KAT7, TIPIN, MORF4, EGLN3,
RSPO1, EHMT1, SMARCE1, TDG, CHD1L, TAF1, TCF12, EWSR1, THBS4, EGR3, PAX2, WIPF2, PLAUR, SENP1, PELP1

Set: chd-type complex
A SWI/SNF-type complex that contains a subunit from the CHD(Chromodomain helicase DNA-binding) family. The CHD family is characterized by two signature sequence motifs: tandem chromodomains located in the N-terminal region, and the SNF2-like ATPase domain located in the central region of the protein structure. (Gene Ontology, GO_0090545)
